# RO3202312-001

Organism: Homo sapiens
Source: Probes & Drugs

Targets (17):
- FN3KRP (fructosamine 3 kinase related protein): inhibitor; biochemical pActivity 6.01
- NUAK2 (NUAK family kinase 2): inhibitor; biochemical pActivity 5.84
- MAPK11 (mitogen-activated protein kinase 11): inhibitor
- MAPK9 (mitogen-activated protein kinase 9): inhibitor; biochemical pActivity 7.73
- MAPK1 (mitogen-activated protein kinase 1): inhibitor; biochemical pActivity 5.91
- PRKD2 (protein kinase D2): inhibitor; biochemical pActivity 6.88
- PRKD1 (protein kinase D1): inhibitor; biochemical pActivity 6.66; cellular pActivity 5.82
- PDXK (pyridoxal kinase): inhibitor; biochemical pActivity 6.15
- CSNK1D (casein kinase 1 delta): inhibitor; biochemical pActivity 7.32
- MAPKAPK2 (MAPK activated protein kinase 2): inhibitor; biochemical pActivity 8.32
- MAPK8 (mitogen-activated protein kinase 8): inhibitor; biochemical pActivity 6.36
- MAPK14 (mitogen-activated protein kinase 14): inhibitor; biochemical pActivity 7.92
- PRKD3 (protein kinase D3): inhibitor; biochemical pActivity 6.87
- RIPK2 (receptor interacting serine/threonine kinase 2): inhibitor; biochemical pActivity 6.41
- PAK6 (p21 (RAC1) activated kinase 6): inhibitor; biochemical pActivity 5.79
- FN3K (fructosamine 3 kinase): inhibitor; biochemical pActivity 5.7
- CSNK1E (casein kinase 1 epsilon): inhibitor; biochemical pActivity 6.94
